Organism: Homo sapiens
Source: miEAA, miRTarBase mature

microRNAs (14):
hsa-miR-5197-3p, hsa-miR-26b-5p, hsa-miR-103a-3p, hsa-miR-16-5p, hsa-miR-4762-5p, hsa-miR-141-5p, hsa-miR-7-5p, hsa-miR-1-3p, hsa-miR-21-5p, hsa-miR-107, hsa-miR-3185, hsa-miR-2115-5p, hsa-miR-30a-5p, hsa-miR-335-5p

microRNA set: SERPINB5
